Organism: Canis lupus familiaris
Source: Gene Ontology annotations
Aspect: biological process
Evidence codes: IEA electronic annotation

Genes annotated directly (1):
- SPI1 (Spi-1 proto-oncogene): involved in, IEA

GO term: follicular B cell differentiation
The process in which a B cell in the spleen acquires the specialized features of a follicular B cell. Follicular B cells are major population of mature recirculating B cells in the spleen and are located in the B-cell follicle region.
Identifier: GO:0002316
Synonyms: follicular B lymphocyte differentiation; follicular B-cell differentiation; follicular B-lymphocyte differentiation
Parent terms: is a mature B cell differentiation involved in immune response
